Set: PMC2654353__F5
Species: Homo sapiens
Database: Harmonizome dataset PFOCR Pathway Figure Associations 2023
Description: From nutrients to HIF and from HIF to metabolism (Pathway Figure Optical Character Recognition, )
Study: PMC2654353
Link: https://pfocr.wikipathways.org/figures/PMC2654353__F5.html
Set type: pathway

Genes (7):
HK2 LDHA MTOR PDK1 PGK1 TSC1 TSC2
